autosomal dominant nonsyndromic deafness 36
Caenorhabditis elegans, Alliance of Genome Resources disease annotations

An autosomal dominant nonsyndromic deafness that is characterized by postlingual onset with flat or gently downsloping audioprofiles and has material basis in mutation in the TMC1 gene on chromosome 9q21.

Identifier: DOID:0110563
Synonyms: autosomal dominant deafness 36; autosomal dominant nonsyndromic hearing loss 36; DFNA36
Parent terms: is a autosomal dominant nonsyndromic deafness
Evidence codes: IEA electronic annotation

Associated genes (1):
- tmc-1 (Transmembrane channel-like protein 1): implicated via orthology, IEA based on TMC1 (Hsa), Tmc1 (Mmu)
